# combined immunodeficiency

Organism: Rattus norvegicus
Source: Rat Genome Database disease ontology annotations
Evidence codes: ISO sequence orthology; ISS sequence or structural similarity

A primary immunodeficiency disease that involves multiple components of the immune system.

Genes annotated directly (15):
- Plaa (phospholipase A2, activating protein): ISO from ClinVar PMID:16199547
- Man2b2 (mannosidase, alpha, class 2B, member 2): ISO from ClinVar
- Zap70 (zeta chain of T cell receptor associated protein kinase 70): ISO from ClinVar PMID:25741868
- Stat1 (signal transducer and activator of transcription 1): ISO from ClinVar PMID:25741868
- Dock8 (dedicator of cytokinesis 8): ISO from ClinVar PMID:25741868
- Icoslg (inducible T-cell co-stimulator ligand): ISO from ClinVar PMID:25741868
- Tfrc (transferrin receptor): ISO from ClinVar PMID:25741868
- Ripk1 (receptor interacting serine/threonine kinase 1): ISO from ClinVar PMID:25741868
- Carmil2 (capping protein regulator and myosin 1 linker 2): ISO from ClinVar PMID:25741868
- Myoc (myocilin): ISO from ClinVar PMID:10545602
- Copg1 (coat protein complex I subunit gamma 1): ISS from MouseDO
- Ap3b1 (adaptor related protein complex 3 subunit beta 1): ISO from ClinVar PMID:25741868
- Il2rg (interleukin 2 receptor subunit gamma): ISO from ClinVar PMID:25741868
- Lrba (LPS responsive beige-like anchor protein): ISO from ClinVar PMID:25741868
- Arpc1b (actin related protein 2/3 complex, subunit 1B): ISO from ClinVar PMID:25741868

Further genes annotated to more specific terms (99):
- Nckap1 (NCK-associated protein 1)
- Pold1 (DNA polymerase delta 1, catalytic subunit)
- Stim1 (stromal interaction molecule 1)
- Gins1 (GINS complex subunit 1)
- Ivns1abp (influenza virus NS1A binding protein)
- Ikbkb (inhibitor of nuclear factor kappa B kinase subunit beta)
- Ikbkg (inhibitor of nuclear factor kappa B kinase regulatory subunit gamma)
- Coro1a (coronin 1A)
- Lig4 (DNA ligase 4)
- Il2 (interleukin 2)
- Ctps1 (CTP synthase 1)
- Tlr8 (toll-like receptor 8)
- Foxn1 (forkhead box N1)
- Arid1b (AT-rich interaction domain 1B)
- Rac2 (Rac family small GTPase 2)
- Tap1 (transporter 1, ATP binding cassette subfamily B member)
- Aldh4a1 (aldehyde dehydrogenase 4 family, member A1)
- Pibf1 (progesterone immunomodulatory binding factor 1)
- Prkdc (protein kinase, DNA-activated, catalytic subunit)
- Mcee (methylmalonyl CoA epimerase)
- Ak2 (adenylate kinase 2)
- Lck (LCK proto-oncogene, Src family tyrosine kinase)
- Chd7 (chromodomain helicase DNA binding protein 7)
- Tap2 (transporter 2, ATP binding cassette subfamily B member)
- Itgb2 (integrin subunit beta 2)
- Rag1<em1Ztm>
- Il2ra (interleukin 2 receptor subunit alpha)
- Ptprc (protein tyrosine phosphatase, receptor type, C)
- Clcn5 (Cl-/H+ antiporter 5)
- Rag1<em1Ang>
- Cd44 (CD44 molecule)
- Irf8 (interferon regulatory factor 8)
- Tmco1 (transmembrane and coiled-coil domains 1)
- Il2rg<em1Kyo>
- Pik3r1 (phosphoinositide-3-kinase regulatory subunit 1)
- Ada (adenosine deaminase)
- Sall4 (spalt-like transcription factor 4)
- Tapbp (TAP binding protein)
- Bach2 (BACH transcriptional regulator 2)
- Rfx5 (regulatory factor X5)
- Rsph9 (radial spoke head component 9)
- Ciita (class II, major histocompatibility complex, transactivator)
- Rfxank (regulatory factor X-associated ankyrin-containing protein)
- Jak3 (Janus kinase 3)
- Card11 (caspase recruitment domain family, member 11)
- Pgm3 (phosphoglucomutase 3)
- Cd40lg (CD40 ligand)
- Kdm2b (lysine demethylase 2B)
- Il7r (interleukin 7 receptor)
- G6pd (glucose-6-phosphate dehydrogenase)
- Malt1 (MALT1 paracaspase)
- Cd3g (CD3 gamma subunit of T-cell receptor complex)
- Nhej1 (nonhomologous end-joining factor 1)
- Txndc15 (thioredoxin domain containing 15)
- Nbn (nibrin)
- Il2rg<em2Kyo>
- Cd247 (Cd247 molecule)
- Tnfrsf4 (TNF receptor superfamily member 4)
- Pik3cd (phosphatidylinositol-4,5-bisphosphate 3-kinase, catalytic subunit delta)
- Relb (RELB proto-oncogene, NF-kB subunit)
- Pold3 (DNA polymerase delta 3, accessory subunit)
- Bcl11b (BCL11 transcription factor B)
- Inpp5d (inositol polyphosphate-5-phosphatase D)
- Cd40 (CD40 molecule)
- Map3k14 (mitogen-activated protein kinase kinase kinase 14)
- Rasgrp2 (RAS guanyl releasing protein 2)
- Vdac2 (voltage-dependent anion channel 2)
- Acp5 (acid phosphatase 5, tartrate resistant)
- Epo (erythropoietin)
- Naa10 (N(alpha)-acetyltransferase 10, NatA catalytic subunit)
- Myh7 (myosin heavy chain 7)
- Rag2 (recombination activating 2)
- Rasgrp1 (RAS guanyl releasing protein 1)
- Il21r (interleukin 21 receptor)
- Extl3 (exostosin-like glycosyltransferase 3)
- Ctnnbl1 (catenin, beta like 1)
- Kif7 (kinesin family member 7)
- Stk4 (serine/threonine kinase 4)
- Mthfd1 (methylenetetrahydrofolate dehydrogenase, cyclohydrolase and formyltetrahydrofolate synthetase 1)
- Rag1 (recombination activating 1)
- Psmb10 (proteasome 20S subunit beta 10)
- Msn (moesin)
- Rfxap (regulatory factor X-associated protein)
- Dock2 (dedicator of cytokinesis 2)
- Acvrl1 (activin A receptor like type 1)
- Fermt3 (FERM domain containing kindlin 3)
- Pnp (purine nucleoside phosphorylase)
- Rbpj (recombination signal binding protein for immunoglobulin kappa J region)
- Bcl10 (BCL10, immune signaling adaptor)
- Magt1 (magnesium transporter 1)
- Orai1 (ORAI calcium release-activated calcium modulator 1)
- Faslg (Fas ligand)
- Il7 (interleukin 7)
- Nckap1l (NCK associated protein 1 like)
- Rhoh (ras homolog family member H)
- Dclre1c (DNA cross-link repair 1C)
- Cd3d (CD3 delta subunit of T-cell receptor complex)
- Cd3e (CD3 epsilon subunit of T-cell receptor complex)
- Hyou1 (hypoxia up-regulated 1)

Identifier: DOID:0111962
Parent terms: is a primary immunodeficiency disease
Child terms with annotated genes: immunodeficiency 130 with HPV-related verrucosis (1); combined immunodeficiency and megaloblastic anemia with or without hyperhomocysteinemia (1); B cell and dendritic cell deficiency (1); T cell, B cell, and NK cell deficiency (5); monocyte, dendritic cell, and NK cell deficiency (1); immunodeficiency 41 (2); immunodeficiency 12 (1); immunodeficiency 55 (1); immunodeficiency 50 (1); immunodeficiency 33 (1); immunodeficiency 71 (1); immunodeficiency 72 (2); immunodeficiency 73b with defective neutrophil chemotaxis and lymphopenia (1); immunodeficiency 73c with defective neutrophil chemotaxis and hypogammaglobulinemia (1); immunodeficiency 73a with defective neutrophil chemotaxis and leukocytosis (1); combined cellular and humoral immune defects with granulomas (4); severe combined immunodeficiency (67); combined T cell and B cell immunodeficiency (31); Combined Immunodeficiency with Autoimmunity and Spondylometaphyseal Dysplasia (1)
